microRNA set: pericentric heterochromatin (GO:0005721)
Species: Homo sapiens
Database: miEAA, GO Annotations indirect mature

microRNAs (432):
hsa-let-7a-2-3p, hsa-let-7a-5p, hsa-let-7b-5p, hsa-let-7c-3p, hsa-let-7c-5p, hsa-let-7d-5p, hsa-let-7e-5p, hsa-let-7f-5p, hsa-let-7g-3p, hsa-let-7g-5p, hsa-let-7i-5p, hsa-miR-1-3p, hsa-miR-100-5p, hsa-miR-101-3p, hsa-miR-103a-3p, hsa-miR-106a-5p, hsa-miR-106b-5p, hsa-miR-107, hsa-miR-10a-5p, hsa-miR-1180-5p, hsa-miR-1200, hsa-miR-1207-5p, hsa-miR-122-5p, hsa-miR-1224-3p, hsa-miR-1226-5p,
hsa-miR-122b-3p, hsa-miR-124-3p, hsa-miR-1246, hsa-miR-126-5p, hsa-miR-1260a, hsa-miR-1260b, hsa-miR-1262, hsa-miR-1276, hsa-miR-128-1-5p, hsa-miR-128-3p, hsa-miR-1288-3p, hsa-miR-129-5p, hsa-miR-1294, hsa-miR-1304-5p, hsa-miR-1321, hsa-miR-1343-3p, hsa-miR-1343-5p, hsa-miR-135a-3p, hsa-miR-138-2-3p, hsa-miR-142-3p, hsa-miR-144-3p, hsa-miR-145-3p, hsa-miR-1468-3p, hsa-miR-147a, hsa-miR-148a-3p,
hsa-miR-148b-3p, hsa-miR-150-5p, hsa-miR-151a-5p, hsa-miR-153-3p, hsa-miR-154-5p, hsa-miR-155-5p, hsa-miR-16-1-3p, hsa-miR-16-5p, hsa-miR-17-5p, hsa-miR-181a-5p, hsa-miR-181b-5p, hsa-miR-181c-5p, hsa-miR-181d-5p, hsa-miR-182-5p, hsa-miR-1825, hsa-miR-183-3p, hsa-miR-185-5p, hsa-miR-186-5p, hsa-miR-18a-3p, hsa-miR-193b-3p, hsa-miR-197-3p, hsa-miR-199a-5p, hsa-miR-19a-3p, hsa-miR-19a-5p, hsa-miR-19b-1-5p,
hsa-miR-19b-2-5p, hsa-miR-19b-3p, hsa-miR-200a-3p, hsa-miR-200c-3p, hsa-miR-202-3p, hsa-miR-203a-3p, hsa-miR-204-3p, hsa-miR-204-5p, hsa-miR-205-3p, hsa-miR-2052, hsa-miR-208a-5p, hsa-miR-208b-5p, hsa-miR-20a-5p, hsa-miR-20b-3p, hsa-miR-20b-5p, hsa-miR-21-3p, hsa-miR-21-5p, hsa-miR-210-3p, hsa-miR-211-5p, hsa-miR-2110, hsa-miR-2113, hsa-miR-2114-5p, hsa-miR-216a-5p, hsa-miR-218-5p, hsa-miR-219a-2-3p,
hsa-miR-219b-3p, hsa-miR-22-3p, hsa-miR-222-3p, hsa-miR-223-5p, hsa-miR-2392, hsa-miR-24-1-5p, hsa-miR-24-2-5p, hsa-miR-25-3p, hsa-miR-2682-3p, hsa-miR-26b-5p, hsa-miR-27a-3p, hsa-miR-27b-3p, hsa-miR-2909, hsa-miR-297, hsa-miR-299-3p, hsa-miR-299-5p, hsa-miR-29a-3p, hsa-miR-29c-3p, hsa-miR-302a-3p, hsa-miR-302a-5p, hsa-miR-302b-3p, hsa-miR-302c-3p, hsa-miR-302d-3p, hsa-miR-302e, hsa-miR-3065-3p,
hsa-miR-30a-5p, hsa-miR-30b-5p, hsa-miR-30c-2-3p, hsa-miR-30c-5p, hsa-miR-30d-5p, hsa-miR-30e-5p, hsa-miR-31-3p, hsa-miR-3123, hsa-miR-3133, hsa-miR-3138, hsa-miR-3145-3p, hsa-miR-3148, hsa-miR-3150a-3p, hsa-miR-3152-5p, hsa-miR-3160-3p, hsa-miR-3162-5p, hsa-miR-3163, hsa-miR-3167, hsa-miR-3175, hsa-miR-3185, hsa-miR-32-5p, hsa-miR-320a-3p, hsa-miR-320e, hsa-miR-329-3p, hsa-miR-331-3p,
hsa-miR-335-5p, hsa-miR-339-5p, hsa-miR-342-3p, hsa-miR-342-5p, hsa-miR-345-5p, hsa-miR-34a-5p, hsa-miR-34b-3p, hsa-miR-34c-5p, hsa-miR-3605-5p, hsa-miR-3609, hsa-miR-361-3p, hsa-miR-3613-3p, hsa-miR-3616-3p, hsa-miR-362-3p, hsa-miR-3622b-5p, hsa-miR-363-3p, hsa-miR-3661, hsa-miR-3665, hsa-miR-3667-5p, hsa-miR-367-3p, hsa-miR-370-3p, hsa-miR-370-5p, hsa-miR-372-3p, hsa-miR-373-3p, hsa-miR-375-3p,
hsa-miR-376a-2-5p, hsa-miR-376a-5p, hsa-miR-378a-5p, hsa-miR-383-3p, hsa-miR-3908, hsa-miR-3919, hsa-miR-3926, hsa-miR-3927-3p, hsa-miR-3937, hsa-miR-3941, hsa-miR-3973, hsa-miR-410-3p, hsa-miR-423-3p, hsa-miR-424-5p, hsa-miR-4252, hsa-miR-4256, hsa-miR-4261, hsa-miR-4267, hsa-miR-4268, hsa-miR-4282, hsa-miR-4306, hsa-miR-4311, hsa-miR-4316, hsa-miR-4324, hsa-miR-4428,
hsa-miR-4436b-3p, hsa-miR-4438, hsa-miR-4442, hsa-miR-4452, hsa-miR-4455, hsa-miR-4458, hsa-miR-4467, hsa-miR-4468, hsa-miR-4470, hsa-miR-4477a, hsa-miR-4487, hsa-miR-4491, hsa-miR-449a, hsa-miR-449b-3p, hsa-miR-449b-5p, hsa-miR-4500, hsa-miR-450a-2-3p, hsa-miR-4511, hsa-miR-4536-5p, hsa-miR-4632-5p, hsa-miR-4635, hsa-miR-4644, hsa-miR-4646-5p, hsa-miR-4650-5p, hsa-miR-4657,
hsa-miR-4668-3p, hsa-miR-4668-5p, hsa-miR-4677-3p, hsa-miR-4679, hsa-miR-4701-3p, hsa-miR-4709-3p, hsa-miR-4721, hsa-miR-4731-5p, hsa-miR-4735-5p, hsa-miR-4739, hsa-miR-4743-5p, hsa-miR-4753-5p, hsa-miR-4756-3p, hsa-miR-4756-5p, hsa-miR-4757-5p, hsa-miR-4760-5p, hsa-miR-4763-3p, hsa-miR-4764-5p, hsa-miR-4793-3p, hsa-miR-4795-3p, hsa-miR-4796-3p, hsa-miR-4800-5p, hsa-miR-484, hsa-miR-486-5p, hsa-miR-488-3p,
hsa-miR-493-5p, hsa-miR-5003-5p, hsa-miR-5009-5p, hsa-miR-500a-3p, hsa-miR-5010-3p, hsa-miR-503-5p, hsa-miR-505-5p, hsa-miR-506-3p, hsa-miR-508-5p, hsa-miR-5089-5p, hsa-miR-509-3p, hsa-miR-511-3p, hsa-miR-512-3p, hsa-miR-513a-5p, hsa-miR-514a-3p, hsa-miR-514b-3p, hsa-miR-518a-5p, hsa-miR-5192, hsa-miR-519d-3p, hsa-miR-520a-3p, hsa-miR-520b-3p, hsa-miR-520c-3p, hsa-miR-520d-3p, hsa-miR-520d-5p, hsa-miR-520e-3p,
hsa-miR-520g-3p, hsa-miR-520h, hsa-miR-524-5p, hsa-miR-526b-3p, hsa-miR-527, hsa-miR-542-3p, hsa-miR-544b, hsa-miR-548a-5p, hsa-miR-548ab, hsa-miR-548ac, hsa-miR-548ad-5p, hsa-miR-548ae-5p, hsa-miR-548ah-5p, hsa-miR-548aj-5p, hsa-miR-548ak, hsa-miR-548am-5p, hsa-miR-548ap-5p, hsa-miR-548aq-5p, hsa-miR-548ar-5p, hsa-miR-548as-3p, hsa-miR-548as-5p, hsa-miR-548at-5p, hsa-miR-548au-3p, hsa-miR-548au-5p, hsa-miR-548av-3p,
hsa-miR-548aw, hsa-miR-548ay-5p, hsa-miR-548b-5p, hsa-miR-548bb-3p, hsa-miR-548bb-5p, hsa-miR-548c-5p, hsa-miR-548d-3p, hsa-miR-548d-5p, hsa-miR-548f-5p, hsa-miR-548g-3p, hsa-miR-548g-5p, hsa-miR-548h-3p, hsa-miR-548h-5p, hsa-miR-548i, hsa-miR-548j-5p, hsa-miR-548o-5p, hsa-miR-548p, hsa-miR-548s, hsa-miR-548u, hsa-miR-548w, hsa-miR-548x-5p, hsa-miR-548y, hsa-miR-548z, hsa-miR-554, hsa-miR-558,
hsa-miR-5580-3p, hsa-miR-5584-5p, hsa-miR-5588-3p, hsa-miR-5589-5p, hsa-miR-559, hsa-miR-567, hsa-miR-5681b, hsa-miR-5683, hsa-miR-574-5p, hsa-miR-583, hsa-miR-586, hsa-miR-590-3p, hsa-miR-603, hsa-miR-606, hsa-miR-607, hsa-miR-615-3p, hsa-miR-615-5p, hsa-miR-617, hsa-miR-619-3p, hsa-miR-619-5p, hsa-miR-631, hsa-miR-6504-3p, hsa-miR-6505-3p, hsa-miR-6505-5p, hsa-miR-6506-5p,
hsa-miR-6512-3p, hsa-miR-657, hsa-miR-661, hsa-miR-6715a-3p, hsa-miR-6716-5p, hsa-miR-6720-3p, hsa-miR-6720-5p, hsa-miR-6721-5p, hsa-miR-6729-3p, hsa-miR-6731-5p, hsa-miR-6734-5p, hsa-miR-6735-5p, hsa-miR-6736-3p, hsa-miR-6736-5p, hsa-miR-6739-3p, hsa-miR-6742-3p, hsa-miR-6744-3p, hsa-miR-6746-5p, hsa-miR-6750-5p, hsa-miR-6760-5p, hsa-miR-6763-5p, hsa-miR-6768-3p, hsa-miR-6770-3p, hsa-miR-6771-3p, hsa-miR-6771-5p,
hsa-miR-6776-5p, hsa-miR-6778-3p, hsa-miR-6781-3p, hsa-miR-6783-3p, hsa-miR-6810-5p, hsa-miR-6818-5p, hsa-miR-6822-5p, hsa-miR-6825-5p, hsa-miR-6826-5p, hsa-miR-6831-5p, hsa-miR-6834-5p, hsa-miR-6836-3p, hsa-miR-6847-3p, hsa-miR-6849-3p, hsa-miR-6852-5p, hsa-miR-6857-5p, hsa-miR-6867-5p, hsa-miR-6878-3p, hsa-miR-6879-5p, hsa-miR-6893-3p, hsa-miR-6895-3p, hsa-miR-7-5p, hsa-miR-7114-3p, hsa-miR-7151-3p, hsa-miR-7161-5p,
hsa-miR-744-5p, hsa-miR-760, hsa-miR-766-3p, hsa-miR-767-5p, hsa-miR-769-5p, hsa-miR-7703, hsa-miR-7704, hsa-miR-7843-5p, hsa-miR-7850-5p, hsa-miR-7973, hsa-miR-7977, hsa-miR-8058, hsa-miR-8061, hsa-miR-8069, hsa-miR-8070, hsa-miR-8085, hsa-miR-8485, hsa-miR-875-3p, hsa-miR-876-5p, hsa-miR-877-3p, hsa-miR-92a-1-5p, hsa-miR-92a-3p, hsa-miR-92b-3p, hsa-miR-93-5p, hsa-miR-935,
hsa-miR-939-3p, hsa-miR-939-5p, hsa-miR-942-3p, hsa-miR-9500, hsa-miR-98-5p, hsa-miR-99a-5p, hsa-miR-99b-5p
